# BIOCARTA_PDGF_PATHWAY

Organism: Homo sapiens
Source: MSigDB 2026.2.Hs, BioCarta pathways

PDGF Signaling Pathway. Platelet Derived Growth Factor (PDGF) plays a critical role in cellular proliferation and development. The biologically active form is a dimer formed from the A and B chains. PDGF is active to a differing degree depending on which dimer is formed (AA, AB, or BB). The PDGF Receptor (PDGFR) is also a dimer and can form from the combination of the alpha and beta chains in any order (alpha-alpha, alpha-beta, beta-beta). The PDGFR dimer is only formed after ligand binding so the alpha/beta composition of the receptor can be influenced by the form of PDGF that is present. Upon binding of ligand the PDGFR is tyrosine phosphorylated and leads to the phosphorylation of several other cellular proteins.

Members (28):
CSNK2A1, ELK1, FOS, GRB2, HRAS, JAK1, JUN, MAP2K1, MAP2K4, MAP3K1, MAPK3, MAPK8, PDGFA, PDGFRA, PIK3CA, PIK3CG, PIK3R1, PLCG1, PRKCA, PRKCB, RAF1, RASA1, SHC1, SOS1, SRF,
STAT1, STAT3, STAT5A
